GO0090190 positive regulation of branching involved in ureteric bud morphogenesis
Homo sapiens, miEAA, miRWalk GO mature

microRNAs (76):
hsa-miR-9-5p, hsa-miR-21-5p, hsa-miR-148b-3p, hsa-miR-199a-5p, hsa-miR-331-3p, hsa-miR-520h, hsa-miR-98-5p, hsa-miR-1-3p, hsa-miR-324-3p, hsa-miR-15b-5p, hsa-miR-106a-5p, hsa-miR-200c-3p, hsa-miR-204-5p, hsa-miR-195-5p, hsa-miR-192-5p, hsa-miR-34b-5p, hsa-miR-615-3p, hsa-miR-142-3p, hsa-miR-147a, hsa-miR-29b-3p, hsa-miR-324-5p, hsa-let-7g-3p, hsa-miR-372-3p, hsa-miR-26b-5p, hsa-miR-633,
hsa-miR-7-5p, hsa-miR-24-3p, hsa-miR-361-5p, hsa-miR-125a-5p, hsa-miR-335-5p, hsa-miR-16-5p, hsa-miR-128-3p, hsa-miR-383-5p, hsa-miR-196a-5p, hsa-miR-134-5p, hsa-miR-504-5p, hsa-miR-34a-5p, hsa-miR-20b-5p, hsa-miR-423-5p, hsa-miR-193b-3p, hsa-miR-150-5p, hsa-miR-424-5p, hsa-miR-320a-3p, hsa-miR-744-5p, hsa-miR-378a-3p, hsa-miR-17-5p, hsa-miR-125b-5p, hsa-miR-760, hsa-miR-107, hsa-miR-338-3p,
hsa-miR-520g-3p, hsa-miR-302d-3p, hsa-miR-126-3p, hsa-miR-205-5p, hsa-miR-124-3p, hsa-miR-20a-5p, hsa-miR-34b-3p, hsa-miR-15a-5p, hsa-miR-503-5p, hsa-miR-133a-3p, hsa-miR-132-3p, hsa-miR-330-3p, hsa-miR-200b-3p, hsa-miR-29c-3p, hsa-miR-140-5p, hsa-miR-19b-3p, hsa-miR-130b-3p, hsa-miR-326, hsa-miR-185-5p, hsa-miR-373-3p, hsa-miR-145-5p, hsa-miR-101-3p, hsa-let-7b-5p, hsa-miR-215-5p, hsa-miR-93-5p,
hsa-miR-106b-5p
